Organism: Caenorhabditis elegans
Source: WormEnrichr library GO Cellular Component 2018
Set type: genes annotated to a Gene Ontology cellular component

Genes (61):
Y47G6A.9 let-858 set-25 mys-2 mys-4 him-1 aldo-2 utx-1 hira-1 rad-50 isw-1 his-3 gei-17 tipn-1 htz-1 ruvb-2 rsr-2 cdk-12 spch-3 set-27 alkb-1 hpl-1 tim-1 htas-1 ztf-17
his-35 smz-1 gsp-4 jun-1 jmjd-3.2 lsy-12 hpl-2 dpff-1 smz-2 aldo-1 pat-9 ssl-1 gsp-3 spch-1 jmjd-3.1 scc-2 smc-3 phf-10 hus-1 spch-2 jmjd-3.3 rec-8 R02C2.1 tlk-1 cec-10
zhit-1 ubc-1 ubc-12 unc-3 mys-1 hat-1 ruvb-1 hpr-17 htp-3 cdk-9 him-17

Set: nuclear chromatin (GO:0000790)
